FOXA2 (forkhead box A2)
Homo sapiens, ChEA3 tissue library, liver

Content: genes co-expressed with the factor in samples of this tissue

Co-expressed genes (300):
F10, PSMF1, TOLLIP, PNMA6A, SELENOO, PECR, GPRC5C, STARD10, SLC25A10, SDC2, C8orf82, FN3K, NR2F6, MAOB, QPRT, RPSAP70, CHDH, RP11-611O2.2, ZNF444, BX842568.2, PROC, NGEF, PROSER2, MAP3K11, SPATA2L,
SHF, RFNG, ISOC2, HNF4A, TMEM150A, MOCS1, NEURL2, CHST13, CCDC106, ESPN, DNAJC30, SEPHS2, GALK1, PDXP, A1BG, MTND3P21, GJB1, LRP3, GSTK1, PRR18, SLC25A18, PEBP1, PCYT2, SERPING1, SLC66A2,
SERPINF2, VPS37D, RBP4, ECI1, CAMSAP3, OAF, F7, TST, TOM1, HPN, TMEM37, CYP27A1, AC006026.1, TMEM176A, HYAL1, GPIHBP1, DNASE2B, RGN, DESI1, CYP1D1P, RHOB, BCAS2P1, TMUB1, KRTAP5-5, AC092610.12,
COQ8A, REEP6, GGTLC1, SERPINF1, TCEA3, AMBP, RNF126P1, CTXND1, CPTP, CMTM8, SLC43A1, MPND, NIPSNAP1, HAAO, RP11-746M1.8, C1orf115, DUSP8, SORBS3, CHADL, THPO, RP11-700P18.2, RP11-146F11.2, ABHD14B, AHCY, CDHR5,
RP11-130L8.3, PCBD1, PXDC1, RP11-63K6.4, OR4F8P, KIAA2013, MASP2, SLC26A1, HMGCS2, LDHAL6DP, ALDH2, DUS1L, DBIP2, AKAP1, AGT, RP11-585F1.8, TPT1P6, RPL3P13, EFNA2, COL18A1, NEU4, FGFR4, RPL39P34, UBE2V1P11, LDHD,
RP4-706A16.3, EIF4BP4, POR, ASGR1, C19orf12, PPP6R2, GAMT, SLC25A42, TMEM82, SIRT3, ASGR2, RP11-51L5.2, EPB41L4B, NAGA, EXOC3L1, DECR2, KLC4, OCEL1, IGFBP2, LRRC24, ARL6IP4, AC079325.5, GLYCTK, F12, SALL1,
DMRTC1, SCT, RNF5, RPL36AP43, SLC16A13, CPN2, ZBED3, CBS, RTKN, CERS4, NHERF2, ALG12, LIME1, FAAH, ACOT2, FAM20A, FAM180A, CLDN23, HMGA1P5, AGXT, CIDEB, EVA1A, F2, GRHPR, LRRC75B,
GOT2, TFR2, DCLRE1CP1, HSD17B14, KLHL25, TRBV4-1, TPT1P7, TMSB4XP1, RP11-139K1.2, NRL, PHAF1, C2, PTMS, APOA1, CTB-47B8.1, EXOC3L4, GCSH, CRAT, MACROD1, RPL23AP41, TMIE, DHRS3, UTF1, ECHDC3, C2orf72,
ACAA1, RP11-419N10.5, CEBPA, CD14, ELOVL2, SERPINC1, FTCD, RPL3P4, ACBD4, ASPDH, LCAT, ENDOG, HPR, KCTD21, LBX2, TMCO6, CHAD, CHST7, ALDH4A1, TMEM120A, ZDHHC19, AMT, OR52B3P, NRTN, RP11-392E22.3,
GPR26, AZGP1, FBXO17, STRA8, OR1F12P, FUOM, CXCL2, GALT, SLC35D2, IGLJ1, PLA1A, ADI1, BPHL, PIPOX, SLC39A5, MRPL38, PEX11A, IGFALS, AC009474.2, RP11-147K6.1, CH17-124M20.1, LRP5, PEMT, ATP6V0E2, VTN,
SARDH, ABHD8, RNF126, EIF5AP4, RAB43, GHDC, ACSF2, ACR, MTND1P22, POLRMT, HAGH, HGFAC, SEMA4G, ACADS, ESX1, PRODH2, FGFRL1, LMNTD2, SLC47A1, SLC25A47, MRPL2, ACSL5, APOM, GCGR, RSAD1,
PDK2, SOWAHB, KRTAP5-1, RPL5P21, TIPE1, NAGS, SLC2A4RG, ST13, AC016734.2, PIM3, CEBPD, IRF2BP1, TSPAN6, PEPD, SLC37A4, KHK, PPP1R1A, SLC38A3, MSRB1, ADH5P4, SERPINA11, CASKIN2, ETNK2, ARSL, MRPL12
